Organism: Homo sapiens
Source: Harmonizome dataset HMDB Metabolites of Enzymes
Set type: metabolite
Association: protein-metabolite associations by manual literature curation
Measurement: association by literature curation

Genes (34):
CPT1B DGAT2 PLB1 APOA5 LIPC PNLIPRP1 APOA1 CES1 LIPA PNPLA4 CD36 CPT2 P4HB LIPG CETP LIPE LIPF MTTP CEL MOGAT2 MOGAT3 APOB PNLIP PNLIPRP2 MOGAT1
APOC3 APOE APOA4 PNPLA3 MGLL LPL SLC27A1 CPT1A DGAT1

Gene set: TG(22:2(13Z,16Z)/22:5(7Z,10Z,13Z,16Z,19Z)/20:5(5Z,8Z,11Z,14Z,17Z))
Link: http://www.hmdb.ca/metabolites/HMDB54617
